Organism: Mus musculus
Source: MSigDB 2026.2.Mm, GO biological process

Members (50):
- Aatf (apoptosis antagonizing transcription factor)
- Abca2 (ATP-binding cassette, sub-family A member 2)
- Abca7 (ATP-binding cassette, sub-family A member 7)
- Acer2 (alkaline ceramidase 2)
- Acot8 (acyl-CoA thioesterase 8)
- Adam10 (a disintegrin and metallopeptidase domain 10)
- Ago2 (argonaute RISC catalytic subunit 2)
- Apcs (amyloid P component, serum)
- Bace2 (beta-site APP-cleaving enzyme 2)
- Bcl2 (B cell leukemia/lymphoma 2)
- Ccdc134 (coiled-coil domain containing 134)
- Ccl19 (C-C motif chemokine ligand 19)
- Ccl21a (C-C motif chemokine ligand 21 (serine))
- Chp1 (calcineurin-like EF hand protein 1)
- Cst3 (cystatin C)
- Ctnnb1 (catenin beta 1)
- Ep300 (E1A binding protein p300)
- Gata1 (GATA binding protein 1)
- Gdpd5 (glycerophosphodiester phosphodiesterase domain containing 5)
- Hbegf (heparin-binding EGF-like growth factor)
- Igf1 (insulin-like growth factor 1)
- Il15 (interleukin 15)
- Il33 (interleukin 33)
- Insr (insulin receptor)
- Itm2a (integral membrane protein 2A)
- Itm2b (integral membrane protein 2B)
- Itm2c (integral membrane protein 2C)
- Jak3 (Janus kinase 3)
- Mesd (mesoderm development LRP chaperone)
- Mest (mesoderm specific transcript)
- Mgat4d (MGAT4 family, member D)
- Mustn1 (musculoskeletal, embryonic nuclear protein 1)
- Ncstn (nicastrin)
- Necab1 (N-terminal EF-hand calcium binding protein 1)
- Necab2 (N-terminal EF-hand calcium binding protein 2)
- Necab3 (N-terminal EF-hand calcium binding protein 3)
- Pawr (pro-apoptotic WT1 regulator)
- Plcb1 (phospholipase C, beta 1)
- Pomt1 (protein-O-mannosyltransferase 1)
- Pomt2 (protein-O-mannosyltransferase 2)
- Ptx3 (pentraxin related gene)
- Pxylp1 (2-phosphoxylose phosphatase 1)
- Rab1a (RAB1A, member RAS oncogene family)
- Rab1b (RAB1B, member RAS oncogene family)
- Ramp1 (receptor (calcitonin) activity modifying protein 1)
- Reck (reversion-inducing-cysteine-rich protein with kazal motifs)
- Slc2a10 (solute carrier family 2 (facilitated glucose transporter), member 10)
- Soat1 (sterol O-acyltransferase 1)
- Tcf7l2 (transcription factor 7 like 2, T cell specific, HMG box)
- Tm9sf2 (transmembrane 9 superfamily member 2)

Gene set: GOBP_REGULATION_OF_GLYCOPROTEIN_METABOLIC_PROCESS
regulation of glycoprotein metabolic process
Exact source: GO:1903018
